microRNA set: Golt1b
Species: Mus musculus
Database: miEAA, miRTarBase mature

microRNAs (5):
mmu-miR-124-3p, mmu-miR-15a-5p, mmu-miR-19b-3p, mmu-miR-301b-3p, mmu-miR-425-5p
